regulation of feeding behavior
Caenorhabditis elegans, Gene Ontology annotations

Any process that modulates the rate, frequency or extent of the behavior associated with the intake of food.

Identifier: GO:0060259
Synonyms: regulation of feeding behaviour
Parent terms: is a regulation of behavior
Regulates: regulates feeding behavior
Child terms with annotated genes: regulation of eating behavior (52); negative regulation of feeding behavior (8); positive regulation of feeding behavior (13)
Aspect: biological process
Evidence codes: IMP mutant phenotype

Genes annotated directly (3):
- ags-3 (Activator of G protein signaling;TPR_REGION domain-containing protein;Tetratricopeptide repeat protein 28): involved in, IMP PMID:21832186
- goa-1 (Guanine nucleotide-binding protein G(o) subunit alpha): involved in, IMP PMID:21832186
- ric-8 (Chaperone ric-8;Synembryn;Synembryn-A): involved in, IMP PMID:21832186

Further genes annotated to more specific terms (56):
itr-1, unc-17, egl-19, mlc-2, eat-17, lury-1, unc-7, daf-12, cfap-20, phb-1, hlh-6, sam-4, eat-16, nlp-14, rab-3, cyp-33E2, egl-8, npr-22, unc-31, kin-18, unc-13, eat-2, unc-119, daf-4, flp-3,
unc-104, gar-3, flp-16, nlr-1, unc-29, phb-2, daf-7, daf-3, gon-14, nhx-2, snt-1, hid-1, nfi-1, egl-4, svh-1, nlp-1, snb-1, egl-3, gpb-2, eat-4, daf-2, inx-3, hlb-1, zmp-2, unc-10,
avr-15, daf-1, avr-14, rab-6.2, egl-21, act-5
